# GO0031982 vesicle

Organism: Homo sapiens
Source: miEAA, miRWalk GO mature

microRNAs (47):
- hsa-let-7a-5p
- hsa-let-7b-5p
- hsa-let-7i-5p
- hsa-miR-1-3p
- hsa-miR-101-3p
- hsa-miR-103a-3p
- hsa-miR-10a-5p
- hsa-miR-10b-5p
- hsa-miR-122-5p
- hsa-miR-1229-3p
- hsa-miR-124-3p
- hsa-miR-125a-5p
- hsa-miR-125b-5p
- hsa-miR-128-3p
- hsa-miR-1301-3p
- hsa-miR-149-5p
- hsa-miR-155-5p
- hsa-miR-16-5p
- hsa-miR-182-5p
- hsa-miR-186-5p
- hsa-miR-18a-5p
- hsa-miR-192-5p
- hsa-miR-193b-3p
- hsa-miR-196a-5p
- hsa-miR-21-5p
- hsa-miR-2116-3p
- hsa-miR-215-5p
- hsa-miR-22-3p
- hsa-miR-221-3p
- hsa-miR-26b-5p
- hsa-miR-30a-5p
- hsa-miR-324-5p
- hsa-miR-326
- hsa-miR-331-3p
- hsa-miR-335-5p
- hsa-miR-33a-5p
- hsa-miR-34a-5p
- hsa-miR-373-3p
- hsa-miR-421
- hsa-miR-484
- hsa-miR-502-3p
- hsa-miR-615-3p
- hsa-miR-7-5p
- hsa-miR-744-5p
- hsa-miR-92a-3p
- hsa-miR-93-3p
- hsa-miR-99b-5p
